positive regulation of mesenchymal cell proliferation (GO:0002053)
Rattus norvegicus, miEAA, GO Annotations indirect mature

microRNAs (14):
rno-miR-141-3p rno-miR-34a-5p rno-miR-18a-5p rno-miR-203a-3p rno-miR-30a-5p rno-miR-290 rno-miR-29b-3p rno-let-7a-5p rno-miR-101a-3p rno-miR-139-5p rno-miR-214-3p rno-miR-200a-3p rno-miR-29a-3p rno-miR-150-5p
